# vesnarinone

Organism: Homo sapiens
Source: DrugCentral

Targets (4):
- KCNH2 (potassium voltage-gated channel subfamily H member 2): pIC50 5.96; ion channel
- PDE3A (phosphodiesterase 3A): pIC50 4.97; enzyme
- PDE3B (phosphodiesterase 3B): pIC50 4.88; enzyme
- VCP (valosin containing protein): enzyme
